GO0032962 positive regulation of inositol trisphosphate biosynthetic process
Mus musculus, miEAA, miRWalk GO mature

microRNAs (2):
- mmu-miR-340-5p
- mmu-miR-503-5p
